Curated Gene Ontology annotations of one organism
Evidence codes: EXP inferred from experiment; IPI physical interaction; ISS sequence or structural similarity

double-strand break repair via classical nonhomologous end joining (biological process, GO:0097680)
- LIG4 (DNA ligase 4): involved in, ISS

ATP hydrolysis activity (molecular function, GO:0016887)
- ACT1 (Actin): enables, ISS

DNA ligase (ATP) activity (molecular function, GO:0003910)
- LIG4: enables, ISS

GTPase activity (molecular function, GO:0003924)
- CC-RAS (24 kDa Ras-like protein): enables, ISS

acetylxylan esterase activity (molecular function, GO:0046555)
- CC1G_12850 (Acetylxylan esterase): enables, EXP PMID:23180549

identical protein binding (molecular function, GO:0042802)
- CC1G_07166 (CBM1 domain-containing protein): enables, IPI with UniProtKB:A8NRB3 PMID:23711369

isocitrate lyase activity (molecular function, GO:0004451)
- ACU-7 (Isocitrate lyase): enables, ISS

mRNA dihydrouridine synthase activity (molecular function, GO:0106414)
- DUS3 (tRNA-dihydrouridine(47) synthase [NAD(P)(+)]): enables, ISS

methylisocitrate lyase activity (molecular function, GO:0046421)
- ACU-7: enables, ISS

ornithine N5-monooxygenase activity (molecular function, GO:0031172)
- cpf2 (L-ornithine N(5)-monooxygenase): enables, ISS

chromosome (cellular component, GO:0005694)
- MRE11 (Double-strand break repair protein MRE11): located in, ISS

cytoplasm (cellular component, GO:0005737)
- velB (Velvet complex subunit B): located in, ISS
- IML2 (Inclusion body clearance protein IML2): located in, ISS
- DUS3: located in, ISS

endomembrane system (cellular component, GO:0012505)
- Cgl2 (Galectin-2): located in, ISS

extracellular region (cellular component, GO:0005576)
- PDH (Pyrroloquinoline quinone-dependent pyranose dehydrogenase): located in, EXP PMID:25121592

glyoxysome (cellular component, GO:0009514)
- ACU-7: located in, ISS

mitochondrial matrix (cellular component, GO:0005759)
- TSF1 (Elongation factor Ts, mitochondrial): located in, ISS

mitochondrial outer membrane (cellular component, GO:0005741)
- MDM34 (Mitochondrial distribution and morphology protein 34): located in, ISS

nucleus (cellular component, GO:0005634)
- velB: located in, ISS
- MRE11: located in, ISS
- LIG4: located in, ISS
- IML2: located in, ISS
- CC1G_00498 (Secondary metabolism regulator laeA): located in, ISS
- DUS3: located in, ISS

vacuolar membrane (cellular component, GO:0005774)
- CC1G_04591 (Vacuolar membrane protease): located in, ISS

Organism: Coprinopsis cinerea okayama7#130
